# AB209371

Organism: Homo sapiens
Source: LncTarD

Positively regulated targets (1):
- SNAI1 (snail family transcriptional repressor 1): Hepatocellular carcinoma, ceRNA(miR-199a-5p), epithelial to mesenchymal transition(+);cell metastasis(+); PMID 30864719
